# succinate dehydrogenase (quinone) activity

Organism: Pseudomonas aeruginosa PAO1
Source: Gene Ontology annotations
Aspect: molecular function
Evidence codes: IBA biological aspect of ancestor; IEA electronic annotation

Catalysis of the reaction: a quinone + succinate = a quinol + fumarate.

Genes annotated directly (3):
- PA2298 (oxidoreductase): contributes to, IBA
- sdhA (succinate dehydrogenase flavoprotein subunit): contributes to, IBA | enables, IEA
- sdhB (succinate dehydrogenase iron-sulfur subunit): enables, IEA

Identifier: GO:0008177
Parent terms: is a succinate dehydrogenase activity; is a oxidoreductase activity, acting on the CH-CH group of donors, quinone or related compound as acceptor
